Transcription factor: BATF3 (basic leucine zipper ATF-like transcription factor 3)
Species: Homo sapiens
Database: ChEA3 tissue library, osteoblast
Content: genes co-expressed with the factor in samples of this tissue

Co-expressed genes (300):
DEFT1P, RPL14P1, RHEBL1, KHK, GLS2, IFNB1, CCL3, BCL2A1, CRLF2, RXRG, ZNHIT2, BEX2, AQP5, HMSD, PEX39, COA3, RNASEH2C, RBMX2, PRTFDC1, POLR1H, TIMM17B, SDHAF2, TREM2, NUP37, ISCA2,
CRYBG2, B9D1, CCL7, TNNI3, EXOSC4, PARD6A, CXCL11, GPR87, GADD45GIP1, MRPL46, RAMP2, RPS2P32, PPIH, ECSCR, NCBP2AS2, TACO1, CATSPER1, COMMD1, SNAPIN, POLE4, FAM241B, RPA3, PI3, RAB38, DNAJC17,
UBBP4, SMPDL3B, MRPL52, CHAC2, RPP25L, PQBP1, RBP7, PSME2, MESP1, MRPL28, THAP7, SPATA24, TMEM52, TMEM223, ZBBX, BNIP1, MRPL11, COPS9, MCAT, THYN1, RANGRF, SERPINB4, TRAPPC2L, OR2B6, COCH,
NDUFS3, POLR2I, DMAC1, TIMM8B, ATP5MF, NTHL1, KLRC2, KRT78, AC241585.1, EMG1, ENDOG, GPSM3, CNFN, TNFSF10, UXT, ZNHIT3, ELP5, CCL3L3, MPND, NDUFB11, MRPL12, UQCRFS1, RP11-452G18.2, RNF181, OVCA2,
EXOSC7, CH17-13I23.3, POLR1C, CCL11, DHDH, MRPS18A, SPA17, FGB, PMF1, UQCRQ, MRPS23, ZNF593, ENHO, RPL39L, LRR1, LSM6, ORMDL2, CCDC63, SF3B5, C11orf98, RPP21, RNF25, SDHAF1, ATP5MC1, COMMD4,
CYC1, ATP5MG, NDUFA13, KHDC1, CAMK2N2, RPS29, VAMP5, LIPE, MRPL22, DNPH1, MRPL53, BOLA2, CCL3L1, NDUFB9, S100A8, NUP35, CSF2, RPL26L1, UBE2SP2, SURF2, BID, RPS2P46, EIF3K, KLRC3, RGS10,
MRM3, RP4-765C7.2, SNRPD2, RP11-244H18.4, POLR2F, PFDN5, MRPL20, RP11-343H5.4, FKBPL, FAHD2A, NDUFV2, TOMM5, MRPL9, COA4, POP4, NEURL3, CLPSL1, PXMP2, NPM3, S100A3, DGUOK, COX6A1, CKLF, NDUFB7, CFAP119,
CKS2, TEN1, COA1, TCEAL7, VMA12, CKS1B, PHF5A, NDUFB10, MRPL27, POLR2G, CENPN, AC245100.1, SAC3D1, RP3-461F17.3, MRPL58, TRIM51, TMEM256, SLC25A19, NOSIP, GEMIN7, TRMT112, GALK1, CUTA, RP11-65N13.6, EXOSC1,
DLK2, MED31, WFDC2, PADI3, HAUS1, MRPL16, BUB3, SCGB1D2, MRPL55, TUSC2, PDYN, RP11-158C21.2, UQCC3, DPM3, ZSCAN16, FAU, MRPS15, NPM2, IFI27L1, CFAP20, TLCD1, TTC9C, MRPS7, H2BC9, KRT222,
CHCHD5, EMC6, NAA38, NDUFA2, NHP2, ERVK3-1, MEA1, DHRS7B, AC007229.3, RPP30, MRPL54, RPS18, C19orf53, PSMB10, RNF5, KANK3, LSM2, LCE1C, MVB12A, TOMM6, GNA15, PSMB8, SUPT4H1, SGF29, MRPS11,
DNTTIP1, CIDEA, HDDC3, SNRNP25, CENPM, PSMB3, RP11-321C24.4, MRPL23, DCXR, XTBD1, HINT2, LCE1F, NMRAL1, ISG15, PSMB1, C1QBP, COX5B, MACROD1, STRA13, LGALS1, PNKD, ZMAT5, ZNF511, PSPHP1, HHEX,
MRPL43, EXOSC5, EMC9, TSFM, GMNN, STOML2, PSMA2, UFD1, TMEM141, CAMTA1, SCNM1, DEFA1, OIP5, SIVA1, TIMM10, CTSLP1, LAMTOR4, ATP5MC3, CWC15, NSMCE4A, SNRPC, NUDT8, NAXE, MRPL21, RLN2
